# CPB1

Organism: Homo sapiens
Source: Harmonizome dataset Pathway Commons Protein-Protein Interactions
Set type: interacting protein
Association: protein-protein associations from low-throughput or high-throughput protein-protein interaction data
Measurement: association by data aggregation

carboxypeptidase B1 (tissue). Three different procarboxypeptidases A and two different procarboxypeptidases B have been isolated. The B1 and B2 forms differ from each other mainly in isoelectric point. Carboxypeptidase B1 is a highly tissue-specific protein and is a useful serum marker for acute pancreatitis and dysfunction of pancreatic transplants. It is not elevated in pancreatic carcinoma. [provided by RefSeq, Jul 2008] (NCBI Entrez Gene Database, 1360)

Genes (1):
- AGT (angiotensinogen)

Link: http://www.ncbi.nlm.nih.gov/gene/1360
